microRNA set: phagocytosis, recognition (GO:0006910)
Species: Mus musculus
Database: miEAA, GO Annotations indirect mature

microRNAs (39):
mmu-miR-466k, mmu-miR-19b-3p, mmu-miR-466h-5p, mmu-miR-698-3p, mmu-miR-466m-5p, mmu-miR-34a-5p, mmu-miR-3073a-5p, mmu-miR-1950, mmu-miR-9-5p, mmu-miR-29a-3p, mmu-miR-470-5p, mmu-miR-1930-5p, mmu-miR-466n-5p, mmu-miR-201-5p, mmu-miR-186-5p, mmu-miR-3059-5p, mmu-miR-693-3p, mmu-miR-139-5p, mmu-miR-448-5p, mmu-miR-466i-5p, mmu-miR-466j, mmu-miR-1188-5p, mmu-miR-5135, mmu-miR-181a-5p, mmu-miR-342-3p,
mmu-miR-1912-3p, mmu-miR-362-3p, mmu-miR-433-3p, mmu-miR-124-3p, mmu-miR-669m-5p, mmu-miR-466i-3p, mmu-miR-466d-5p, mmu-miR-466l-5p, mmu-miR-712-5p, mmu-miR-323-5p, mmu-miR-1934-5p, mmu-miR-329-3p, mmu-miR-127-3p, mmu-let-7b-5p
